Organism: Mus musculus
Source: MSigDB 2026.2.Mm, Mammalian Phenotype Ontology

Members (41):
Atp2a2, Cast, Cd5l, Cdc34, Col17a1, Col7a1, Dnase1l2, Dsg4, Egfr, En1, Fbn2, Fgf20, Foxn1, Gli3, Hoxc13, Hr, Itgb4, Krt75, Krt90, L1cam, Lmx1b, Lrp4, Mks1, Msx2, Pfas,
Pitx1, Pot1b, Prom2, Pstpip2, Rabl2, Rbpms2, Rspo2, Sema3f, Sgip1, Tmem127, Tmem147, Trp53, Trp63, Ttc7, Twist1, Wnt10a

Gene list: MP_ABNORMAL_NAIL_MORPHOLOGY
any structural anomaly of any of the horny plates covering the dorsal surface of the distal end of each terminal phalanx of the digits
Exact source: MP:0000579
